Relations of Homo sapiens MINDY3 in MSigDB transcription factor motif sets, through Pathway Commons

MINDY3 has its expression controlled by ELK1; MEIS1.